Organism: Rattus norvegicus
Source: SMPDB, Enrichment Map gene sets
Note: members projected from human orthologs

Genes (26):
- Abat (4-aminobutyrate aminotransferase)
- Acaa2 (acetyl-CoA acyltransferase 2)
- Acadm (acyl-CoA dehydrogenase medium chain)
- Acads (acyl-CoA dehydrogenase short chain)
- Acadsb (acyl-CoA dehydrogenase, short/branched chain)
- Acat1 (acetyl-CoA acetyltransferase 1)
- Aldh2 (aldehyde dehydrogenase 2 family member)
- Aldh6a1 (aldehyde dehydrogenase 6 family, member A1)
- Aox1 (aldehyde oxidase 1)
- Auh (AU RNA binding methylglutaconyl-CoA hydratase)
- Bcat1 (branched chain amino acid transaminase 1)
- Bckdha (branched chain keto acid dehydrogenase E1 subunit alpha)
- Bckdhb (branched chain keto acid dehydrogenase E1 subunit beta)
- Dbt (dihydrolipoamide branched chain transacylase E2)
- Dld (dihydrolipoamide dehydrogenase)
- Echs1 (enoyl-CoA hydratase, short chain 1)
- Hibadh (3-hydroxyisobutyrate dehydrogenase)
- Hibch (3-hydroxyisobutyryl-CoA hydrolase)
- Hmgcl (3-hydroxy-3-methylglutaryl-CoA lyase)
- Hmgcs2 (3-hydroxy-3-methylglutaryl-CoA synthase 2)
- Hsd17b10 (hydroxysteroid (17-beta) dehydrogenase 10)
- Ivd (isovaleryl-CoA dehydrogenase)
- Mccc1 (methylcrotonyl-CoA carboxylase subunit 1)
- Mccc2 (methylcrotonyl-CoA carboxylase subunit 2)
- Oxct1 (3-oxoacid CoA transferase 1)
- Pccb (propionyl-CoA carboxylase subunit beta)

Pathway: 3-Methylglutaconic Aciduria Type I
Identifier: SMP0000139
